# venlafaxine

Organism: Rattus norvegicus
Source: DrugCentral

Targets (4):
- Adra1a (adrenoceptor alpha 1A): pIC50 7.05; gpcr
- Slc6a4 (solute carrier family 6 member 4): pKi 7.6; transporter
- Slc6a2 (solute carrier family 6 member 2): pIC50 6.19; transporter
- Slc6a3 (solute carrier family 6 member 3): pKi 6.44; transporter
